Organism: Homo sapiens
Source: Harmonizome dataset CCLE Cell Line Gene Mutation Profiles
Set type: cell line
Association: gene-cell line associations by mutation of gene in cell line
Measurement: gene mutation by hybrid capture sequencing

Genes (67):
ABCA3, ADAM17, ADAM22, ADAM28, ADGRG4, AKAP12, AKAP9, ALK, ALPK1, ARID1A, AURKC, CACNB2, CDC25C, CDK11B, CEP43, CHD1, CLTCL1, COL3A1, CREBBP, EPHA6, ETV1, FANCD2, FLT4, FZD1, GAB1,
GRIA3, GUCY2C, IGF1R, ITGB1, ITPR1, KLK7, KRAS, LRP1, LRP2, MAF, MAML3, MAP2K1, MAP3K1, MAP3K14, MAPK14, MARK1, MLH1, MSH5, NCAM1, NCOA3, NEK3, NFIA, NIPBL, NR1H2, NSD3,
PDE4DIP, PDGFRA, PI4KB, PIK3C2G, PIK3R1, PRKCA, PRKDC, PTEN, RAPGEF2, RECQL4, RICTOR, TEC, TNFRSF10B, TNRC6B, TRPM7, TTN, VEGFC

Gene list: OV56
cell line derived from ovary (Cancer Cell Line Encyclopedia)
